lupus nephritis
Homo sapiens, Harmonizome dataset GAD Gene-Disease Associations

Glomerulonephritis associated with autoimmune disease SYSTEMIC LUPUS ERYTHEMATOSUS. Lupus nephritis is histologically classified into 6 classes: class I - normal glomeruli, class II - pure mesangial alterations, class III - focal segmental glomerulonephritis, class IV - diffuse glomerulonephritis, class V - diffuse membranous glomerulonephritis, and class VI - advanced sclerosing glomerulonephritis (The World Health Organization classification 1982). (Experimental Factor Ontology, EFO_0005761)

Set type: disease
Association: gene-disease associations curated from genetic association studies
Measurement: genetic association by data aggregation from genome-wide association and other genetic association studies

Genes (10):
PDCD1, TNFAIP3, CYP2B6, FCGR3B, CYP2C19, FCGR2A, SERPINE1, FCGRT, FCGR3A, IL18
